# dorsal-ventral

Organism: Caenorhabditis elegans
Source: WormEnrichr library Anatomy GeneRIF
Set type: genes linked to the term through PubMed papers that mention both

Genes (11):
unc-129 rga-2 unc-6 sax-3 unc-130 dgn-1 vang-1 madd-4 arr-1 mig-1 let-502
